# decreased gamma-delta T cell number

Organism: Mus musculus
Source: Mouse Genome Informatics, Mammalian Phenotype annotations of single-gene genotypes

reduced number of immature or mature T cells expressing an gamma-delta T cell receptor complex

Genes whose perturbation gives this phenotype (21):
- Prkdc (protein kinase, DNA activated, catalytic polypeptide): Prkdc<tm1.1Bpcc>/Prkdc<tm1.1Bpcc> PMID:21482716
- Rag1 (recombination activating 1): Rag1<tm1Jsek>/Rag1<tm1Jsek> PMID:19126872
- Nlk (nemo like kinase): Nlk<tm1Tbo>/Nlk<tm1Tbo> PMID:11745377
- Fyn (Fyn proto-oncogene, Src family tyrosine kinase): Fyn<tm1Rmp>/Fyn<tm1Rmp> PMID:8934569
- Sox13 (SRY (sex determining region Y)-box 13): Sox13<tm1Jskg>/Sox13<tm1Jskg> PMID:17218525; Sox13<tm1Jskg>/Sox13<+> PMID:17218525
- Trgc1 (T cell receptor gamma, constant 1): Trgc1<tm1.2Dhr>/Trgc1<tm1.2Dhr> PMID:15345225
- Lck (lck proto-oncogene, Src family tyrosine kinase): Lck<tm1Mak>/Lck<tm1Mak> PMID:8934569
- Pole3 (polymerase (DNA directed), epsilon 3 (p17 subunit)): Pole3<em3Tbo>/Pole3<em3Tbo> PMID:32553171
- Jag2 (jagged 2): Jag2<tm1Grid>/Jag2<tm1Grid> PMID:9531541
- Il23a (interleukin 23, alpha subunit p19): Il23a<tm1Dnax>/Il23a<tm1Dnax> PMID:23064362
- Clpp (caseinolytic mitochondrial matrix peptidase proteolytic subunit): Clpp<tm1a(EUCOMM)Wtsi>/Clpp<tm1a(EUCOMM)Wtsi>
- Dntt (deoxynucleotidyltransferase, terminal): Dntt<tm1Tok>/Dntt<tm1Tok> PMID:10792495
- Card11 (caspase recruitment domain family, member 11): Card11<m1Btlr>/Card11<m1Btlr> PMID:19260764
- 1700016L21Rik (RIKEN cDNA 1700016L21 gene): 1700016L21Rik<Tg(Itgax-HBEGF/EGFP)57Lan>/0 PMID:23064362
- Sik3 (SIK family kinase 3): Sik3<tm1a(EUCOMM)Hmgu>/Sik3<tm1a(EUCOMM)Hmgu>
- Il1rl2 (interleukin 1 receptor-like 2): Il1rl2<tm1Hblu>/Il1rl2<tm1Hblu> PMID:23064362
- Trappc9 (trafficking protein particle complex 9): Trappc9<tm1a(EUCOMM)Wtsi>/Trappc9<tm1a(EUCOMM)Wtsi>
- Rnf168 (ring finger protein 168): Rnf168<Gt(156B6)Cmhd>/Rnf168<Gt(156B6)Cmhd> PMID:21552324; Rnf168<Gt(405F11)Cmhd>/Rnf168<Gt(405F11)Cmhd> PMID:21552324
- Gata3 (GATA binding protein 3): Gata3<tm2Jeng>/Gata3<tm2Jeng> PMID:19934022
- Nfkb2 (nuclear factor of kappa light polypeptide gene enhancer in B cells 2, p49/p100): Nfkb2<tm2Brv>/Nfkb2<tm2Brv> PMID:21419662
- H2-Q10 (histocompatibility 2, Q region locus 10): H2-Q10<tm1.1(KOMP)Mbp>/H2-Q10<tm1.1(KOMP)Mbp> PMID:30537346

Further genes annotated to more specific terms (28):
Abcb1a, Arhgef1, Btnl1, Btnl6, Ccl25, Ccr10, Ccr9, Cd247, Cog6, Duoxa2, Gpr18, Ikzf1, Il15, Il15ra, Il17a, Il17f, Il2rg, Il7r, Lat, Mkrn2, Nckap1l, Ptprc, Skint2, Tcrb, Tcrd,
Tcrd-V1, Tcrg, Zdhhc2

Identifier: MP:0008347
Synonyms: decreased gamma-delta T lymphocyte number; decreased gamma-delta T-cell number; decreased gamma-delta T-lymphocyte number; reduced gamma-delta T lymphocyte number; reduced gamma-delta T-cell number; reduced gamma-delta T-lymphocyte number
Parent terms: is a decreased T cell number; is a abnormal gamma-delta T cell number
Child terms with annotated genes: absent gamma-delta T cells (6); decreased mature gamma-delta T cell number (18); decreased dendritic epidermal T cell number (3); decreased memory-marker gamma-delta T cell number (3); decreased CD5-positive gamma-delta T cell number (1)
